GO term: regulation of proteasomal ubiquitin-dependent protein catabolic process
Species: Canis lupus familiaris
Database: Gene Ontology annotations
Description: Any process that modulates the frequency, rate or extent of the breakdown of a protein or peptide by hydrolysis of its peptide bonds, initiated by the covalent attachment of ubiquitin, and mediated by the proteasome.
Identifier: GO:0032434
Parent terms: is a regulation of proteasomal protein catabolic process; is a regulation of ubiquitin-dependent protein catabolic process
Regulates: regulates proteasome-mediated ubiquitin-dependent protein catabolic process
Child terms with annotated genes: negative regulation of proteasomal ubiquitin-dependent protein catabolic process (22); positive regulation of proteasomal ubiquitin-dependent protein catabolic process (47); regulation of SCF-dependent proteasomal ubiquitin-dependent protein catabolic process (6); regulation of anaphase-promoting complex-dependent catabolic process (3)
Aspect: biological process
Evidence codes: IBA biological aspect of ancestor; IEA electronic annotation; ISS sequence or structural similarity

Genes annotated directly (3):
- GLMN (glomulin, FKBP associated protein): involved in, IBA
- COMMD1 (copper metabolism domain containing 1): involved in, IEA; ISS; IBA
- DESI1 (desumoylating isopeptidase 1): involved in, IBA

Genes annotated directly: involved in, IEA (6):
GNA12, RAD23A, RAD23B, UBQLN4, UFL1, XPO1

Further genes annotated to more specific terms (65):
PHF20L1, STUB1, USP5, TRIB3, CCAR2, LRRK2, GSK3B, PSMD10, STYX, USP38, FBXW8, PAQR3, STK33, CBX4, ZER1, N4BP1, PLK3, RNF180, HSPA1A, KAT2A, HFE, PSEN1, SOCS4, FZR1, MTOR,
VCP, SIRT6, TRIB2, CLU, BAG5, FBXO32, CCDC6, NKD2, DDRGK1, SH3RF1, CAMLG, TTC36, HAMP, UBXN1, SH3RF2, SOCS5, CDC20, FBXO22, CBFA2T3, DNAJB2, EIF3H, PRKN, AXIN2, NOP53, SH3RF3,
TRIB1, GSK3A, FHIT, PLK1, KLHL40, PABIR3, NUB1, BAG6, DVL1, AXIN1, OGT, PRICKLE1, CDC20B, DET1, GABARAP
